# Autosomal dominant spastic paraplegia type 17 ORPHA:100998

Organism: Homo sapiens
Source: Enrichr library Orphanet Augmented 2021
Set type: genes associated with a disease
Resource: http://www.orphadata.org/

Genes (101):
- ABHD14A (abhydrolase domain containing 14A)
- ACTL6B (actin like 6B)
- ADGRA1 (adhesion G protein-coupled receptor A1)
- ARL3 (ARF like GTPase 3)
- ASIC2 (acid sensing ion channel subunit 2)
- ATP6V0E2 (ATPase H+ transporting V0 subunit e2)
- ATP6V1F (ATPase H+ transporting V1 subunit F)
- BAD (BCL2 associated agonist of cell death)
- BRINP1 (BMP/retinoic acid inducible neural specific 1)
- BSCL2 (BSCL2 lipid droplet biogenesis associated, seipin)
- C1QL2 (complement C1q like 2)
- CA10 (carbonic anhydrase 10 (inactive))
- CALY (calcyon neuron specific vesicular protein)
- CAMTA1 (calmodulin binding transcription activator 1)
- CARTPT (CART prepropeptide)
- CCDC184 (coiled-coil domain containing 184)
- CELF3 (CUGBP Elav-like family member 3)
- CFAP90 (cilia and flagella associated protein 90)
- CLU (clusterin)
- COA3 (cytochrome c oxidase assembly factor 3)
- COX6A1 (cytochrome c oxidase subunit 6A1)
- COXFA4 (cytochrome c oxidase associated subunit FA4)
- CRELD1 (CRELD disulfide isomerase 1)
- CSTPP1 (centriolar satellite-associated tubulin polyglutamylase complex regulator 1)
- CYB5D2 (cytochrome b5 domain containing 2)
- DENND6B (DENN domain containing 6B)
- DNAL4 (dynein axonemal light chain 4)
- DYNLL1 (dynein light chain LC8-type 1)
- DYNLRB1 (dynein light chain roadblock-type 1)
- DYNLRB2 (dynein light chain roadblock-type 2)
- ELAVL3 (ELAV like RNA binding protein 3)
- ELAVL4 (ELAV like RNA binding protein 4)
- FAIM2 (Fas apoptotic inhibitory molecule 2)
- FIS1 (fission, mitochondrial 1)
- GDI1 (GDP dissociation inhibitor 1)
- GET1 (guided entry of tail-anchored proteins factor 1)
- GNG3 (G protein subunit gamma 3)
- GRIA2 (glutamate ionotropic receptor AMPA type subunit 2)
- GRM3 (glutamate metabotropic receptor 3)
- GRM5 (glutamate metabotropic receptor 5)
- HPCA (hippocalcin)
- HRH3 (histamine receptor H3)
- HSD11B1L (hydroxysteroid 11-beta dehydrogenase 1 like)
- HTR5A (5-hydroxytryptamine receptor 5A)
- IGSF21 (immunoglobin superfamily member 21)
- KCNC2 (potassium voltage-gated channel subfamily C member 2)
- KLHDC9 (kelch domain containing 9)
- LRFN2 (leucine rich repeat and fibronectin type III domain containing 2)
- LRRC10B (leucine rich repeat containing 10B)
- LY6H (lymphocyte antigen 6 family member H)
- MAP6 (microtubule associated protein 6)
- MAPK10 (mitogen-activated protein kinase 10)
- MORN5 (MORN repeat containing 5)
- MT3 (metallothionein 3)
- NDUFA13 (NADH:ubiquinone oxidoreductase subunit A13)
- NGB (neuroglobin)
- NGRN (neugrin, neurite outgrowth associated)
- NME5 (NME/NM23 family member 5)
- NSG2 (neuronal vesicle trafficking associated 2)
- OLFM3 (olfactomedin 3)
- PARD6A (par-6 family cell polarity regulator alpha)
- PCP4 (Purkinje cell protein 4)
- PEBP1 (phosphatidylethanolamine binding protein 1)
- PLD3 (phospholipase D family member 3)
- PNKD (PNKD metallo-beta-lactamase domain containing)
- POLR2I (RNA polymerase II subunit I)
- PRDX5 (peroxiredoxin 5)
- PSD (pleckstrin and Sec7 domain containing)
- PTPRT (protein tyrosine phosphatase receptor type T)
- RAB3A (RAB3A, member RAS oncogene family)
- RALYL (RALY RNA binding protein like)
- RHBDD2 (rhomboid domain containing 2)
- RIIAD1 (regulatory subunit of type II PKA R-subunit domain containing 1)
- RIT2 (Ras like without CAAX 2)
- ROGDI (rogdi atypical leucine zipper)
- RSPH1 (radial spoke head component 1)
- RSPH14 (radial spoke head 14 homolog)
- RTN3 (reticulon 3)
- SCRT1 (scratch family transcriptional repressor 1)
- SELENOW (selenoprotein W)
- SLC17A6 (solute carrier family 17 member 6)
- SPEF1 (sperm flagellar and cilia associated 1)
- SPMIP6 (sperm microtubule inner protein 6)
- ST8SIA3 (ST8 alpha-N-acetyl-neuraminide alpha-2,8-sialyltransferase 3)
- STMN2 (stathmin 2)
- STMN4 (stathmin 4)
- SYT4 (synaptotagmin 4)
- TAGLN3 (transgelin 3)
- TBCB (tubulin folding cofactor B)
- TCEAL2 (transcription elongation factor A like 2)
- TCEAL5 (transcription elongation factor A like 5)
- TCEAL6 (transcription elongation factor A like 6)
- TMEM179 (transmembrane protein 179)
- TMEM196 (transmembrane protein 196)
- TMEM219 (transmembrane protein 219)
- TMEM9 (transmembrane protein 9)
- TTC9B (tetratricopeptide repeat domain 9B)
- VSTM2L (V-set and transmembrane domain containing 2 like)
- WBP1 (WW domain binding protein 1)
- WDR13 (WD repeat domain 13)
- ZMYND12 (zinc finger MYND-type containing 12)
